DOLPP1 (Homo sapiens): relations recorded in MSigDB transcription factor motif sets

DOLPP1 has its expression controlled by ESR1; GATA1; MEIS1; NR3C1; PGR; ZEB1; ZIC2.